Compound: cyclobenzaprine
Species: Homo sapiens
Database: DSigDB
Evidence: PubChem bioassay activity

Targets (3):
- CYP2D6 (cytochrome P450 family 2 subfamily D member 6 (gene/pseudogene)): Potency 6.3096 uM
- DRD1 (dopamine receptor D1): Potency 1.0 uM
- CYP1A2 (cytochrome P450 family 1 subfamily A member 2)
